# hsa-miR-5581-3p

Organism: Homo sapiens
Source: DIANA-TarBase v9

Targets supported by HITS-CLIP (231):
ACACA, ACBD5, ACTN4, ACVR1C, ADGRB3, ADNP, AFTPH, AGO3, AHSA1, AKAP11, AKAP12, AKTIP, ALDH7A1, ANK2, AP3M2, APBA2, ARL4C, ARNT2, ATG10, ATP2A2, ATP2C1, ATRNL1, BAG4, BAP1, BCCIP,
BEX1, BRAF, BRWD3, BTBD9, C1QB, CANT1, CBX1, CCDC117, CCT6A, CDC42BPB, CDH10, CDH13, CDK13, CEP290, CLCN3, CMYA5, CNOT6L, CNTNAP2, COPA, CPEB1, CPEB2, CPEB4, CSNK1A1, CTBP1, CYBB,
DAAM2, DAPK1, DENND4A, DHX8, DLC1, DLG2, DLG4, DMXL2, DNAJB14, DNM1, DOCK4, DYNLL1, ECI2, EIF3F, ELMO1, ENSG00000260836, ENSG00000285827, ENSG00000286268, EPS8, ERLEC1, ETV1, ETV5, EZR, FAM107B, FBXO38,
FEZ1, FGF13, FHL1, FIG4, FRS2, G3BP2, GAB1, GABBR1, GALK2, GANAB, GDE1, GOLGA4, GOLGA7, GORASP2, GPR155, GSPT1, H2BC13, HABP4, HACD2, HACD3, HERC4, HMGB1, HTT, IGFBP4, ILF2,
IMMT, ITGA6, JAG1, JMY, KCNJ2, KHDRBS2, KIF1B, KLHDC4, KMT2A, LAMP1, LMO4, LOXL2, LRPAP1, MACF1, MADD, MAP1A, MAP3K2, MAPK3, MBD5, MBNL2, MDH2, MED13, MIA3, MICOS10, MON1B,
MON2, MTMR11, MYO5A, MYO9A, NADK2, NCAPG, NEK7, NKRF, NOG, NR2F1, NR3C1, NSD1, NTRK2, ORC5, OSBPL1A, PADI2, PAK1, PCGF5, PDE4D, PDE8A, PEG3, PEX11B, PGK1, PKP4, PLS3,
PMPCB, POLG, POLR2B, PPFIA4, PPIL4, PPP2CB, PRKCA, PRNP, PRPF19, PRR14L, PSMA3, PTPRG, PUM2, QSOX2, RAB2B, RANBP2, RCSD1, REPS2, RGMA, RIDA, RNF13, RNF216, RPL35A, SAMD4A, SCN3A,
SEC23A, SEC31A, SEMA6D, SESTD1, SH3GLB2, SHROOM2, SLAIN1, SLC23A2, SMARCAD1, SMARCC1, SNAP91, SNRNP70, SOD1, SOS1, SPATA6, SPIRE1, SPON1, SSU72, STK38L, STK39, STUM, STXBP5, SUCO, SYT17, TAOK3,
TBCC, TCERG1, TCF25, TMED10, TMED7, TMEM170B, TMEM222, TOE1, TOMM20, TP53BP1, TPST1, TRIM32, TRIM36, TRPM7, TSC2, UBE2E1, UBE2I, UNC13C, USP1, USP32, VAV2, VGLL4, VWF, WAC, YWHAE,
ZBTB9, ZDHHC5, ZFAND5, ZIM2, ZMIZ1, ZRANB1
